hypermanganesemia with dystonia 2
Rattus norvegicus, Alliance of Genome Resources disease annotations

A hypermanganesemia with dystonia that is characterized predominantly by loss of motor milestones in the first years of life and has material basis in homozygous mutation in the SLC39A14 gene on chromosome 8p21.

Identifier: DOID:0080537
Synonyms: HMNDYT2
Parent terms: is a hypermanganesemia with dystonia
Evidence codes: IEA electronic annotation

Associated genes (1):
- Slc39a14 (solute carrier family 39 member 14): implicated via orthology, IEA based on SLC39A14 (Hsa)
